Relations of Homo sapiens CCT6P1 in curated interaction databases, through Pathway Commons

CCT6P1 interacts with PPP4C (BioGRID) [PMID 19156129].